GO0071028 nuclear mrna surveillance
Mus musculus, miEAA, miRWalk GO mature

microRNAs (2):
mmu-miR-17-5p, mmu-miR-301b-3p
